Kidney - Cortex Female 60-69
Homo sapiens, Enrichr library GTEx Tissues V8 2023

Set type: genes expressed above or below average in a tissue or tissue sample
Resource: https://gtexportal.org/home/

Up-regulated or higher (100):
ACMSD, ACY3, AGMAT, AGXT2, AMACR, AQP2, AQP6, ATP6V0A4, ATP6V0D2, ATP6V1G3, BBOX1, BKGD, BSND, CDH16, CLCNKB, CLDN16, CLDN2, CLEC18B, CLEC18C, CRYL1, CUBN, CYP24A1, CYP27B1, CYS1, DCDC2,
DEFB1, DMRT2, DUSP9, EMX1, FCAMR, FMO1, FOXI1, FOXI2, FXYD2, FXYD4, GGT1, HAVCR1, HNF1B, IL17RB, KCNJ1, KCP, KIF12, KL, LRP2, LYG1, MCCD1, MIOX, MUC20, NAT8, NPHS1,
NPHS2, OGDHL, PAPPA2, PAQR5, PAX2, PDZK1, PDZK1IP1, PKHD1, PRODH2, PTH1R, PTH2R, RBP5, REN, SLC12A1, SLC12A3, SLC13A1, SLC13A3, SLC16A4, SLC17A1, SLC17A3, SLC22A11, SLC22A12, SLC22A13, SLC22A2, SLC22A6,
SLC22A8, SLC34A1, SLC34A3, SLC3A1, SLC47A2, SLC4A9, SLC5A10, SLC5A12, SLC5A2, SLC6A13, SPP1, TINAG, TMEM101, TMEM174, TMEM213, TMEM252, TMEM52B, TMEM72, TRPV5, UGT1A9, UGT2B7, UMOD, UNC5CL, UPP2, WFDC2
